microRNA set: positive regulation of ryanodine-sensitive calcium-release channel activity (GO:0060316)
Species: Rattus norvegicus
Database: miEAA, GO Annotations indirect mature

microRNAs (7):
rno-let-7a-5p rno-miR-1-3p rno-miR-181d-3p rno-miR-24-3p rno-miR-26b-5p rno-miR-290 rno-miR-543-5p
